# TG(24:0/14:1(9Z)/20:3n6)

Organism: Homo sapiens
Source: Harmonizome dataset HMDB Metabolites of Enzymes
Set type: metabolite
Association: protein-metabolite associations by manual literature curation
Measurement: association by literature curation

Genes (34):
- MTTP (microsomal triglyceride transfer protein)
- CPT2 (carnitine palmitoyltransferase 2)
- PNPLA4 (patatin like domain 4, phospholipase and triacylglycerol lipase)
- MGLL (monoglyceride lipase)
- PNLIPRP2 (pancreatic lipase related protein 2 (gene/pseudogene))
- MOGAT3 (monoacylglycerol O-acyltransferase 3)
- LIPF (lipase F, gastric type)
- PNLIPRP1 (pancreatic lipase related protein 1)
- APOA1 (apolipoprotein A1)
- P4HB (prolyl 4-hydroxylase subunit beta)
- APOC3 (apolipoprotein C3)
- CETP (cholesteryl ester transfer protein)
- LIPC (lipase C, hepatic type)
- CES1 (carboxylesterase 1)
- APOA5 (apolipoprotein A5)
- CPT1B (carnitine palmitoyltransferase 1B)
- CD36 (CD36 molecule (CD36 blood group))
- LPL (lipoprotein lipase)
- LIPG (lipase G, endothelial type)
- DGAT1 (diacylglycerol O-acyltransferase 1)
- CPT1A (carnitine palmitoyltransferase 1A)
- DGAT2 (diacylglycerol O-acyltransferase 2)
- MOGAT2 (monoacylglycerol O-acyltransferase 2)
- CEL (carboxyl ester lipase)
- LIPE (lipase E, hormone sensitive type)
- APOA4 (apolipoprotein A4)
- APOE (apolipoprotein E)
- SLC27A1 (solute carrier family 27 member 1)
- APOB (apolipoprotein B)
- MOGAT1 (monoacylglycerol O-acyltransferase 1)
- PNPLA3 (patatin like domain 3, 1-acylglycerol-3-phosphate O-acyltransferase)
- PNLIP (pancreatic lipase)
- PLB1 (phospholipase B1)
- LIPA (lipase A, lysosomal acid type)

Link: http://www.hmdb.ca/metabolites/HMDB47185
